Organism: Sus scrofa
Source: Gene Ontology annotations
Aspect: biological process
Evidence codes: IEA electronic annotation

Genes annotated directly (1):
- TRNT1: involved in, IEA

Further genes annotated to more specific terms (6):
EXOSC2 EXOSC3 EXOSC7 EXOSC8 EXOSC9 ZCCHC7

GO term: tRNA surveillance
The set of processes involved in identifying and degrading defective or aberrant tRNAs.
Identifier: GO:0106354
Parent terms: is a tRNA decay; is a RNA surveillance
Child terms with annotated genes: TRAMP-dependent tRNA surveillance pathway (6)
